hypomyelinating leukodystrophy 15
Mus musculus, Alliance of Genome Resources disease annotations

A hypomyelinating leukodystrophy characterized by onset of motor and cognitive impairment of variable severity in the first or second decade of life that has material basis in homozygous or compound heterozygous mutation in the EPRS1 gene on chromosome 1q41.

Identifier: DOID:0070398
Synonyms: EPRS1-RELATED CONDITION; HLD15
Parent terms: is a autosomal recessive disease; is a hypomyelinating leukodystrophy
Evidence codes: IEA electronic annotation

Associated genes (1):
- Eprs1 (glutamyl-prolyl-tRNA synthetase 1): implicated via orthology, IEA based on EPRS1 (Hsa)
